# Irregularly spaced teeth

Organism: Homo sapiens
Source: Human Phenotype Ontology gene annotations

Irregular distribution of the teeth along the dental arch, i.e., and irregular spatial pattern of teeth.

Genes with this phenotype in their diseases (1):
- COL5A1 (collagen type V alpha 1 chain): Ehlers-Danlos syndrome, classic type, 1 (OMIM:130000)

Identifier: HP:0006316
Synonyms: Irregular dental spacing; Variability of dental spacing; Variability of spacing between teeth
Parent terms: is a Tooth malposition
